Organism: Homo sapiens
Source: miEAA, miRWalk GO mature

microRNAs (8):
hsa-miR-100-5p, hsa-miR-16-5p, hsa-miR-193b-3p, hsa-miR-26a-5p, hsa-miR-29a-3p, hsa-miR-30a-5p, hsa-miR-324-5p, hsa-miR-92a-3p

microRNA set: GO0097056 selenocysteinyl trna sec biosynthetic process
